Relations of Homo sapiens GFER in curated interaction databases, through Pathway Commons

GFER interacts with ADIRF (BioGRID) [PMID 35831314]; AIFM1 (IntAct/BioGRID) [PMID 28514442, 29568061, 33961781, 34079125]; ALOX5 (BioGRID) [PMID 33961781]; AMMECR1 (IntAct/BioGRID) [PMID 26186194, 28514442, 33961781]; APBA3 (IntAct/BioGRID) [PMID 28514442, 33961781]; ASCC2 (IntAct/BioGRID/HPRD) [PMID 16169070]; ATG7 (IntAct/BioGRID) [PMID 28514442, 33961781]; ATXN7L1 (BioGRID) [PMID 33961781]; BNIPL (BIND/BioGRID/HPRD) [PMID 12681488, 21988832]; CALML3 (BioGRID) [PMID 33961781]; CALML5 (BioGRID) [PMID 33961781]; CCNF (BioGRID) [PMID 33729478]; CDK4 (IntAct/BioGRID) [PMID 26186194, 28514442, 33961781]; CHCHD4 (IntAct/BioGRID) [PMID 26387864, 33961781]; CHCHD5 (BioGRID) [PMID 33961781]; CMC4 (BioGRID) [PMID 33961781]; COPS2 (IntAct/BioGRID/HPRD) [PMID 15304329]; COPS5 (IntAct/BioGRID/HPRD) [PMID 11709497, 14500725, 15304329]; COPS8 (IntAct/BioGRID/HPRD) [PMID 15304329]; COX4I1 (BioGRID) [PMID 34079125]; CUL3 (BioGRID) [PMID 35563538]; DEF8 (IntAct/BioGRID) [PMID 28514442, 33961781]; DIABLO (IntAct/BioGRID) [PMID 28514442, 33961781]; EGLN3 (BioGRID) [PMID 26972000]; FAM133A (BioGRID) [PMID 33961781].
GFER interacts with FAM136A (IntAct/BioGRID) [PMID 28514442, 33961781]; GFPT2 (BioGRID) [PMID 33961781]; GPS1 (IntAct/BioGRID/HPRD) [PMID 15304329]; GRHPR (BioGRID) [PMID 26344197]; HNF4A (BIND) [PMID 14988562]; HOXB1 (BioGRID) [PMID 33961781]; HSCB (IntAct/BioGRID) [PMID 28380382]; IL20 (BioGRID) [PMID 33961781]; IL36G (BioGRID) [PMID 33961781]; KLHL20 (IntAct/BioGRID) [PMID 26186194, 28514442, 33961781]; KLHL22 (IntAct/BioGRID) [PMID 28514442, 33961781]; LAMTOR5 (BioGRID) [PMID 33961781]; MAPK14 (IntAct/BioGRID) [PMID 28514442, 33961781]; MTSS2 (BioGRID) [PMID 33961781]; NTAQ1 (IntAct/BioGRID) [PMID 28514442, 33961781]; PCBP1 (BioGRID) [PMID 26344197]; PGPEP1 (IntAct/BioGRID) [PMID 26186194, 28514442, 33961781]; PLA2G10 (IntAct/BioGRID) [PMID 28514442, 33961781]; PLEKHF2 (IntAct/BioGRID) [PMID 25416956]; PMF1 (BioGRID) [PMID 26186194]; POF1B (BioGRID) [PMID 33961781]; PRAMEF9 (BioGRID) [PMID 33961781]; RGS20 (IntAct/BioGRID) [PMID 28514442]; RIDA (BioGRID) [PMID 35831314]; S100A4 (BioGRID) [PMID 33961781].
GFER interacts with S100A6 (BioGRID) [PMID 33961781]; S100A7A (BioGRID) [PMID 33961781]; S100B (BioGRID) [PMID 33961781]; SBK1 (BioGRID) [PMID 33961781]; SBSPON (IntAct/BioGRID) [PMID 28514442, 33961781]; SCO1 (IntAct/BioGRID) [PMID 29568061]; SERBP1 (BioGRID) [PMID 33961781]; SFXN1 (IntAct/BioGRID) [PMID 29568061, 34079125]; SMAD2 (IntAct/BioGRID) [PMID 21988832]; STC2 (BioGRID) [PMID 33961781]; TGM3 (BioGRID) [PMID 33961781]; THAP4 (IntAct/BioGRID) [PMID 28514442]; TIMM10 (BioGRID) [PMID 33961781]; TIMM8A (BioGRID) [PMID 33961781]; TINAG (IntAct/BioGRID) [PMID 28514442, 33961781]; TMEM130 (BioGRID) [PMID 33961781]; TRPV5 (BioGRID) [PMID 26186194]; TUBB (IntAct/BioGRID) [PMID 28514442, 33961781]; TUBB2A (IntAct/BioGRID) [PMID 26186194, 28514442, 33961781]; TUBB4B (BioGRID) [PMID 33961781]; TXN (HPRD) [PMID 15894171]; UBE2C (BioGRID) [PMID 35831314]; YY1 (BioGRID) [PMID 33110216].